Transcription factor: Zfp277 (zinc finger protein 277)
Species: Mus musculus
Database: DoRothEA, low-confidence levels D and E
Confidence scale: A (highest, curated) to E (lowest, predicted from motifs or co-expression)

Confidence E, positive mode of regulation (758):
1110004F10Rik, 1110059E24Rik, 1110059G10Rik, 3110009E18Rik, Abcb7, Abi1, Abraxas1, Actr6, Acyp2, Add3, Adh5, Adipor1, Adprm, Adrm1, Adss, Agtpbp1, Aimp1, Ak3, Ak6, Amn1, Amz2, Anapc10, Anapc16, Ankib1, Ankra2,
Ankrd28, Anp32b, Ap2b1, Ap3b1, Ap3s1, Appl1, Appl2, Arb2a, Arfgef1, Arhgef12, Arid4a, Arl15, Arl5a, Arl6ip5, Armc10, Armc6, Armcx1, Armcx3, Arpc3, Asb6, Asnsd1, Atf2, Atg10, Atg5, Atosa,
Atp6v0e, Atp6v1c1, Atp6v1g1, Atp6v1h, Atxn10, Auh, Azi2, B2m, Bbx, Bckdhb, Bex4, Bex6, Bfar, Bloc1s5, Bltp1, Bltp3b, Bnip3, Bnip3l, Borcs5, Borcs7, Brap, Brd7, Brox, Btbd1, Btf3,
Btf3l4, Btg1, Bud31, C1d, Cacul1, Calcoco2, Caml, Canx, Capn7, Caprin1, Capza2, Cast, Cbx3, Ccdc126, Ccdc186, Ccdc25, Ccdc28a, Ccdc59, Ccdc6, Ccdc91, Ccnb1ip1, Ccnc, Ccndbp1, Ccng1, Ccng2,
Ccni, Ccny, Ccpg1, Ccser2, Cct4, Cct8, Cd2ap, Cdc5l, Cdc73, Cdk19, Cdk7, Cdkn1b, Cdkn2aip, Cenpe, Cenpq, Cep20, Cep57, Cep70, Cert1, Cfap263, Cfap36, Cfap68, Cgrrf1, Chmp2b, Chmp3,
Chmp5, Chp1, Ciao2a, Cirsr, Cldnd1, Clip4, Cln5, Clns1a, Cmas, Cmbl, Cmc1, Cmpk1, Cnbp, Cnih1, Cnot6l, Cnot7, Coa8, Commd10, Commd6, Commd8, Copg2, Cops2, Cox7a2l, Cpne3, Crbn,
Crebl2, Crebrf, Creg1, Creld2, Cript, Cryzl1, Csde1, Csnk2a2, Ctbs, Ctnnal1, Cul4b, Cwc15, Cyb5d2, Cyb5r4, Dap3, Dars1, Dazap2, Dcaf6, Dcph1, Dctn4, Dctn6, Dcun1d1, Ddx19a, Ddx19b, Ddx46,
Ddx50, Dek, Dera, Desi2, Dgcr8, Dhx40, Diaph2, Dnajc1, Dnajc19, Dnajc21, Dnase2a, Dot1l, Dph5, Dpy30, Dram2, Drg1, Dus4l, Dym, Dync2li1, Dynlt3, Eapp, Ebag9, Echdc1, Eef1b2, Eef2,
Eid1, Eif2a, Eif2ak1, Eif2d, Eif2s3x, Eif2s3y, Eif3a, Eif3d, Eif3e, Eif3f, Eif3h, Eif3l, Eif3m, Eif4a2, Eif4b, Eif4e3, Eif4ebp2, Eif4ebp3, Elapor2, Elp2, Emc2, Emc3, Erbin, Ergic2, Erich2,
Erlec1, Esd, Etfrf1, Exoc4, Fam174a, Fam204a, Fam3c, Fam8a1, Fbxl4, Fbxo25, Fbxo7, Fbxo8, Fcho2, Fez2, Fmr1, Frg1, Fundc1, Fxr1, Gabarap, Gabarapl2, Gcc2, Gdi2, Ggnbp2, Ginm1, Glo1,
Gmppb, Gnpat, Golga3, Golga7, Gpc1, Gphn, Grsf1, Grwd1, Gtf2h1, Gtf2h5, Gtpbp8, Gxylt2, H3f3a, Hacl1, Haus1, Haus4, Hbp1, Hcfc1, Hebp1, Heca, Helq, Hexa, Hexb, Hhat, Hint1,
Hint3, Hmbs, Hmgb2, Hnrnpll, Hs2st1, Hscb, Hsd17b11, Hsdl2, Hyou1, Iah1, Iars2, Ifnar1, Ifngr1, Ift22, Ift25, Ift52, Ift57, Ift74, Iftap, Igbp1, Ilf3, Immp2l, Impact, Ipo5, Ipp,
Iqgap1, Itfg1, Itm2b, Itprid2, Jade3, Jak1, Kars1, Katna1, Kbtbd3, Kctd18, Kdelr1, Kdg4, Khdrbs1, Kiz, Klhdc2, Klhl24, Klhl7, Ktn1, Kyat3, Lactb2, Lamp2, Lamtor3, Lancl1, Lcmt1, Ldaf1,
Letm1, Letmd1, Lias, Lmbr1, Lmbrd1, Lnpk, Lrrc28, Lsm3, Lta4h, Ltap1, Lyplal1, Lyrm1, Lyrm2, Maco1, Manba, Map1lc3b, Map2k5, Mapk7, Marchf5, Marf1, Mars1, Mat2b, Mccc1, Mcee, Meaf6,
Med21, Med30, Med4, Metap2, Mettl5, Mettl9, Mff, Mis18bp1, Mitf, Mkrn1, Mmadhc, Mmgt1, Mob3b, Mospd1, Mrpl30, Mrpl39, Mrpl45, Mrps18b, Msh3, mt-Cytb, mt-Nd4, mt-Nd4l, mt-Nd5, Mta3, Mtif2,
Mtif3, Mxi1, Mybbp1a, Mzt1, N4bp2l1, Naca, Nacc1, Nap1l1, Nbr1, Nck1, Nckap1, Ncoa4, Ndfip1, Ndufa9, Ndufb5, Ndufs4, Nek7, Nfkbil1, Nfu1, Nkap, Nkapd1, Nmd3, Noa1, Nob1, Nol6,
Nono, Nop53, Npepps, Nsmce2, Nt5c3, Nt5dc1, Ntan1, Ntaq1, Ntpcr, Nudcd2, Nudt21, Nup133, Oard1, Ola1, Optn, Orc3, Orc5, Osbpl8, Osbpl9, Oser1, Osgin2, Oxa1l, Oxr1, Pabpc1, Pabpc4,
Paip2, Parn, Parp4, Pcbp2, Pcm1, Pcnp, Pcnx3, Pdcd10, Pdcd2, Pex19, Pex2, Pex7, Pfas, Pfdn4, Pfdn5, Pgrmc2, Phf14, Phf3, Pi4k2b, Pigh, Pigk, Pigp, Pik3ca, Pik3cb, Plec,
Pmpcb, Pnrc2, Poc1b, Polr1d, Polr1e, Polr2k, Polr2m, Pop1, Ppa2, Ppcs, Ppp1cc, Ppp1r2, Ppp2r3c, Ppp2r5a, Ppp2r5c, Ppp2r5e, Ppp3ca, Ppp3cc, Ppp6c, Prdx3, Prelid3b, Prkab2, Prkacb, Prpf18, Psen1,
Psma6, Psmg2, Pten, Ptk2, Puf60, Pyroxd1, Pyurf, R3hdm2, Rab3gap2, Rab4a, Rab5a, Rab9, Rack1, Rad21, Ralbp1, Ranbp9, Rap1gds1, Rars2, Rb1cc1, Rbis, Rbl2, Rbm7, Rbmx2, Reep5, Reps1,
Rfc1, Rgs10, Rheb, Rhno1, Rhoq, Riok3, Ripk2, Rmnd1, Rmp24, Rmp64, Rnf13, Rnf138, Rnf138rt1, Rnf141, Rpe, Rpl11, Rpl12, Rpl14, Rpl19, Rpl21, Rpl22, Rpl22l1, Rpl23, Rpl24, Rpl26,
Rpl30, Rpl31, Rpl34, Rpl35a, Rpl4, Rpl6, Rpl7, Rpl9-ps1, Rpp38, Rps13, Rps14, Rps17, Rps25, Rps27a, Rps27rt, Rps3a1, Rps4x, Rps6, Rps8, Rragb, Rrm1, Rrm2b, Rsf1, Rsl1d1, Rsl24d1,
Rspry1, Rsrc1, Rtraf, Rwdd1, Rwdd2b, Samtor, Saraf, Sav1, Scamp1, Scaper, Scarb2, Sccpdh, Scp2, Sdcbp, Sdccag8, Sdf2l1, Sdhd, Sec11a, Sec24b, Sec63, Selenop, Septin10, Serinc1, Serinc3, Setd3,
Sf3b4, Sf3b6, Sfr1, Sinhcaf, Skic3, Skp1, Slbp, Slc25a26, Slc30a9, Slc35d2, Slc38a12, Slu7, Smap1, Smarce1, Smim14, Smim19, Smim20, Smim26, Smim7, Sms, Snap23, Snap29, Snrnp27, Snrpe, Snw1,
Snx2, Snx3, Snx4, Snx6, Snx7, Spag16, Spcs1, Spg21, Spidr, Spopl, Srek1ip1, Srp9, Srpk2, Ssbp1, St13, Stag2, Stam, Stambp, Stat1, Stn1, Strn, Stx17, Stx8, Stxbp3, Styx,
Sub1, Suclg2, Sumo1, Sumo2, Syf2, Sypl1, Tab2, Taf1d, Taf9, Taf9b, Tank, Tatdn1, Tax1bp1, Tbc1d15, Tbc1d23, Tbca, Tcea1, Tceal8, Tdp2, Tdrd3, Tdrd7, Terf2ip, Tes3-ps, Thg1l, Thoc7,
Timm50, Timm9, Tlk1, Tmed10, Tmem106b, Tmem117, Tmem123, Tmem135, Tmem14c, Tmem167b, Tmem18, Tmem192, Tmem209, Tmem214, Tmem230, Tmem237, Tmem50a, Tmem59, Tmem69, Tmlhe, Tom1l1, Tomm20, Tomm40l, Topors, Tox4,
Tpgs2, Tprkb, Tpt1, Trappc6b, Triqk, Ttc33, Ttf1, Tubb4b, Txndc16, Txndc9, Txnl1, Ube2b, Ube2d2a, Ube2d3, Ube2e1, Ube2e3, Ube2q2, Ube2r2, Ube2v2, Ube4a, Ube4b, Ubl3, Ubr7, Ufc1, Ufl1,
Ufsp1, Ufsp2, Umad1, Upf2, Uqcrb, Uqcrc2, Uri1, Uso1, Usp16, Usp25, Usp5, Usp8, Uvrag, Vamp3, Vamp7, Vdac2, Vezt, Vipas39, Vps26a, Vps41, Vrk2, Vti1b, Wac, Wars2, Washc3,
Wasl, Wdr48, Wdr70, Wdsub1, Wipi2, Wiz, Wwp1, Xrcc4, Yeats4, Yes1, Ypel5, Ywhaq, Zbtb44, Zc3h15, Zcchc7, Zcrb1, Zdhhc4, Zfand1, Zfand5, Zfand6, Zfp458, Zfp459, Zfp513, Zfp654, Zfp712,
Zfp729a, Zfp729b, Zfp748, Zfp759, Zmym5, Zmynd11, Zmynd12, Znhit3
